Organism: Homo sapiens
Source: Enrichr library PhenGenI Association 2021
Set type: genes mapped to variants associated with a trait
Resource: https://www.ncbi.nlm.nih.gov/gap/phegeni

Genes (35):
INSC PHB1P3 TDRD15 MIR4801 LOC90768 TUSC1 SDK1 CALCB ZNF385D RPSAP9 RNF32-DT LINC02389 OR4L1 KALRN LINC00290 HSD52 CEMIP2 MIR1255B1 GCNT1 RNA5SP87 WWOX RNU1-14P RPL35AP21 SHH MIR302F
RNF175 DSC3 CUL3 OR4U1P HAUS6P1 LOC101928516 LINC01241 HLA-DPB1 PTK2 HLA-DPA1

Gene set: Transplants
